lactate fermentation (reoxidation of cytosolic NADH)
Homo sapiens, HumanCyc, ConsensusPathDB

Genes (5):
- LDHA (lactate dehydrogenase A)
- LDHAL6A (lactate dehydrogenase A like 6A)
- LDHAL6B (lactate dehydrogenase A like 6B)
- LDHB (lactate dehydrogenase B)
- LDHC (lactate dehydrogenase C)
